Organism: Saccharomyces cerevisiae
Source: YeastEnrichr library GO Biological Process 2018
Set type: genes annotated to a Gene Ontology biological process

Genes (29):
- CDH1 (Cdh1p)
- FKS1 (1,3-beta-D-glucan synthase)
- GPA2 (guanine nucleotide-binding protein subunit alpha)
- HXK2 (hexokinase 2)
- JJJ1 (Jjj1p)
- KAP122 (Kap122p)
- KOG1 (ubiquitin-binding TORC1 subunit KOG1)
- LGE1 (Lge1p)
- PHO5 (acid phosphatase PHO5)
- PIH1 (Pih1p)
- PRS3 (ribose phosphate diphosphokinase subunit PRS3)
- PTK2 (protein kinase PTK2)
- RHO1 (Rho family GTPase RHO1)
- RPA14 (DNA-directed RNA polymerase I subunit RPA14)
- RPA49 (DNA-directed RNA polymerase I subunit RPA49)
- SCH9 (serine/threonine protein kinase SCH9)
- SFP1 (zinc-coordinating transcription factor SFP1)
- SKN7 (kinase-regulated stress-responsive transcription factor SKN7)
- SKY1 (serine/threonine protein kinase SKY1)
- SLT2 (mitogen-activated serine/threonine-protein kinase SLT2)
- SSF1 (rRNA-binding ribosome biosynthesis protein)
- SWE1 (tyrosine protein kinase SWE1)
- TOM1 (E3 ubiquitin-protein ligase TOM1)
- TVS1 (Tvs1p)
- VPS51 (Vps51p)
- WHI3 (mRNA-binding protein WHI3)
- WHI4 (Whi4p)
- WHI5 (transcriptional repressor WHI5)
- YGR111W (uncharacterized protein)

Gene set: regulation of cell size (GO:0008361)
